Organism: Schizosaccharomyces pombe
Source: PomBase single-locus phenotype annotations

Genes whose perturbation gives this phenotype (1):
- var1 (mitochondrial ribosomal small subunit Var1): urfa-anaR-6 (partial_amino_acid_deletion, Not assayed or wild type, Enzyme assay data) PMID:2065367

Phenotype: normal mitochondrial electron transport, succinate to ubiquinone
A cellular process phenotype observed in the vegetative growth phase of the life cycle in which the occurrence of mitochondrial electron transport from succinate to ubiquinone is normal (i.e. indistinguishable from wild type).
Identifier: FYPO:0004019
Synonyms: normal mitochondrial electron transport, succinate to ubiquinone, during vegetative growth
Parent terms: is a normal cellular process during vegetative growth
